Relations of Homo sapiens TRAF3IP1 in MSigDB transcription factor motif sets, through Pathway Commons

TRAF3IP1 has its expression controlled by NRF1.